Lyssavirus mokola: curated Gene Ontology annotations
Source: UniProt-GOA
Evidence codes: ISS sequence or structural similarity

negative stranded viral RNA replication (biological process, GO:0039689)
- L (Large structural protein): involved in, ISS

GTPase activity (molecular function, GO:0003924)
- L: enables, ISS

host cell cytoplasm (cellular component, GO:0030430)
- L: located in, ISS
